Organism: Canis lupus familiaris
Source: Gene Ontology annotations
Aspect: cellular component
Evidence codes: IBA biological aspect of ancestor; IEA electronic annotation

Genes annotated directly (2):
- DPM1 (dolichyl-phosphate mannosyltransferase subunit 1, catalytic): part of, IEA
- DPM2 (dolichyl-phosphate mannosyltransferase subunit 2, regulatory): part of, IBA; IEA

GO term: dolichol-phosphate-mannose synthase complex
A protein complex that possesses dolichyl-phosphate beta-D-mannosyltransferase activity; contains a catalytic subunit, a regulatory subunit, and a third subunit that stabilizes the complex. In human and several other metazoa, the subunits are named DPM1, DPM2 and DPM3, respectively.
Identifier: GO:0033185
Synonyms: dolichyl-phosphate beta-D-mannosyltransferase complex; DPM synthase complex
Parent terms: is a mannosyltransferase complex
